mitotic spindle assembly (GO:0090307)
Caenorhabditis elegans, WormEnrichr library GO Biological Process GeneRIF Predicted zscore

Set type: genes predicted for the term from their co-expression with genes already linked to it

Genes (200):
spd-5, srgp-1, mut-7, cku-70, npp-21, meg-2, npp-10, him-17, C08F8.3, tim-1, set-21, mex-5, orc-5, egc-2, pole-1, mbtr-1, mes-1, ntl-2.2, T19H12.2, ctf-4, pcn-1, rpb-3, isw-1, sumv-1, npp-19,
rnr-1, cdc-25.1, pash-1, dscc-1, hcp-1, meg-3, tba-1, snpc-4, mcm-2, mcm-3, mip-2, orc-4, spt-16, F23D12.2, rif-1.1, ulp-2, wapl-1, wdr-5.3, orc-1, hira-1, zen-4, pold-1, trcs-2, slx-1, eri-1,
cdt-2, icp-1, F52B5.2, mcm-7, bath-42, mre-11, gon-4, capg-2, mig-5, rfc-3, ubr-5, hrde-1, mex-1, ythc-2, npp-3, H04D03.2, ints-7, gldr-2, F46B6.5, ced-9, lem-4, lotr-1, dsb-2, mcm-6, C50B6.3,
Y37E11AL.3, sin-3, zwl-1, him-1, D1044.6, ifet-1, ari-1.4, set-24, Y14H12B.2, dnsn-1, klc-1, tbp-1, aptf-3, duo-3, drp-1, lin-53, brf-1, dsh-2, zif-1, cdl-1, mcm-4, wee-1.3, nemp-1, F41G3.6, crml-1,
hrpk-2, plk-1, tbb-1, glp-1, F40F8.11, hcp-2, npp-15, mes-4, patr-1, hcp-4, nefr-1, drsh-1, mcm-10, smgl-2, nasp-2, npp-5, T24D1.2, pig-1, F33E11.3, W03C9.2, scc-1, K09E3.7, nos-1, F56C9.6, act-2,
usip-1, lag-1, vrk-1, W06B4.1, apc-1, msh-2, R09A8.2, rcor-1, citk-2, hcp-6, B0205.9, Y53F4B.9, rae-1, dna-2, sun-1, samp-1, K12D12.5, lin-54, lex-1, pri-1, ccep-97, spd-2, wago-1, meg-4, kle-2,
Y43E12A.3, T05F1.2, deps-1, gld-3, rmh-1, K02F6.7, rad-51, C49F5.6, ani-1, klp-19, nmy-2, cyk-4, swsn-2.2, top-2, Y106G6H.6, T07C4.3, zyg-12, C50F2.2, nop-1, hrpf-2, rga-3, let-99, bub-3, smc-4, sep-1,
fzy-1, gsox-1, ubq-1, Y24F12A.1, imb-2, ergo-1, T16G12.6, chk-1, efl-1, smc-6, glh-3, sna-2, F10E9.3, hcf-1, cpb-3, athp-1, ect-2, dut-1, gpd-1, msh-6, snpc-1.2, cdk-1, lin-35, npp-8, hsr-9
